thiamine diphosphokinase activity
Nakaseomyces glabratus CBS 138, Gene Ontology annotations

Catalysis of the reaction: ATP + thiamine = AMP + thiamine diphosphate.

Identifier: GO:0004788
Synonyms: thiamin diphosphokinase activity; thiamin pyrophosphokinase activity; thiamine pyrophosphokinase activity
Parent terms: is a diphosphotransferase activity
Aspect: molecular function
Evidence codes: IEA electronic annotation

Genes annotated directly (1):
- CAGL0M00242g: enables, IEA
